immunodeficiency 28
Rattus norvegicus, Alliance of Genome Resources disease annotations

A primary immunodeficiency disease characterized by increased susceptibility to mycobacterial disease, high levels of IFNG in the plasma, and absence of cellular response to IFNG that has material basis in homozygous or compound heterozygous mutation in the IFNGR2 gene on chromosome 21q22.11.

Identifier: DOID:0111995
Synonyms: IFNGR2 deficiency; IMD28; immunodeficiency 28, mycobacteriosis; immunodeficiency 28, mycobacteriosis, autosomal recessive; Mendelian susceptibility to mycobacterial diseases due to complete IFNgammaR2 deficiency; Mendelian susceptibility to mycobacterial diseases due to complete interferon gamma receptor 2 deficiency
Parent terms: is a autosomal recessive disease; is a primary immunodeficiency disease
Evidence codes: IEA electronic annotation

Associated genes (1):
- Ifngr2 (interferon gamma receptor 2): implicated via orthology, IEA based on IFNGR2 (Hsa)
